monoatomic ion channel activity
Candida parapsilosis CDC317, Gene Ontology annotations

Enables the facilitated diffusion of a monoatomic ion (by an energy-independent process) by passage through a transmembrane aqueous pore or channel without evidence for a carrier-mediated mechanism. May be either selective (it enables passage of a specific ion only) or non-selective (it enables passage of two or more ions of same charge but different size).

Identifier: GO:0005216
Parent terms: is a monoatomic ion transmembrane transporter activity; is a channel activity
Child terms with annotated genes: voltage-gated monoatomic ion channel activity (2); monoatomic anion channel activity (2); monoatomic cation channel activity (6); ligand-gated monoatomic ion channel activity (4)
Aspect: molecular function
Evidence codes: IEA electronic annotation

Genes annotated directly (1):
- CCH1 (Cch1p): enables, IEA

Further genes annotated to more specific terms (8):
- CPAR2_600210 (uncharacterized protein)
- CPAR2_601040 (uncharacterized protein)
- CPAR2_803500 (uncharacterized protein)
- CPAR2_803810 (uncharacterized protein)
- FLC2 (flavin adenine dinucleotide transporter)
- GEF2 (Gef2p)
- PHM7 (Phm7p)
- SPO75 (Spo75p)
